GO Molecular Function Annotations 2025
Organism: Homo sapiens
Source: Harmonizome
curated annotations of genes with molecular functions

arachidonate omega-hydroxylase activity: CYP2U1, CYP4A22, CYP4F2
D-ribulokinase activity: FGGY
sarcosine dehydrogenase activity: SARDH
  Catalysis of the reaction: sarcosine + H2O + electron-transfer flavoprotein = glycine + formaldehyde + reduced electron-transfer flavoprotein. (Gene Ontology, GO_0008480)
serine O-acyltransferase activity: MBOAT4
  Catalysis of the transfer of an acyl group to an oxygen atom on the serine molecule. (Gene Ontology, GO_0016412)
large ribosomal subunit rRNA binding: MRPL11, RPL12, RPL23, RPLP0, RPUSD4
histone H3R2 methyltransferase activity: CARM1, PRMT6
broad specificity oxidative DNA demethylase activity: ALKBH1, ALKBH2, ALKBH3, ALKBH4, FTO
adenylate cyclase activator activity: CALM1, CALM2, CALM3, GNAS
omega-hydroxyceramide transacylase activity: PNPLA1
histone H3K4 acetyltransferase activity: KAT7
double-stranded RNA-specific ribonuclease activity: DICER1, DROSHA, MRPL44
  Catalysis of the hydrolysis of phosphodiester bonds in double-stranded RNA molecules. (Gene Ontology, GO_0032296)
histone H3K9me2/3 reader activity: DPF2, HDGFL2, UHRF1
histone H3T45 kinase activity: DYRK1A
fucose transmembrane transporter activity: SLC5A1, SLC5A3
NAD DNA ADP-ribosyltransferase activity: PARP1, PARP2, PARP3
mannose transmembrane transporter activity: SLC5A10
  Catalysis of the transfer of mannose from one side of the membrane to the other. Mannose is the aldohexose manno-hexose, the C-2 epimer of glucose. The D-(+)-form is widely distributed in mannans and hemicelluloses and is of major importance in the core oligosaccharide of N-linked oligosaccharides of glycoproteins. (Gene Ontology, GO_0015578)
heparanase activity: HPSE, HPSE2
  Catalysis of the cleavage of heparan sulfate; can degrade both heparan sulfate and heparin glycosaminoglycan chains. (Gene Ontology, GO_0030305)
glucose-6-phosphatase activity: G6PC1, G6PC2, G6PC3
  Catalysis of the reaction: D-glucopyranose 6-phosphate + H2O = D-glucose + phosphate. D-glucopyranose is also known as D-glucose 6-phosphate. (Gene Ontology, GO_0004346)
leukotriene B4 12-hydroxy dehydrogenase activity: PTGR1
all-trans-retinol binding: CYP27C1, CYP2W1, RBP1
nitric oxide transmembrane transporter activity: MINDY4
  Enables the directed movement of nitric oxide, nitrogen monoxide, from one side of a membrane to the other. (Gene Ontology, GO_0030184)
citrate transmembrane transporter activity: SFXN5, SLC13A3, SLC13A5, SLC25A1
  Catalysis of the transfer of citrate, 2-hydroxy-1,2,3-propanetricarboyxlate, from one side of the membrane to the other. (Gene Ontology, GO_0015137)
histone-dependent DNA binding: MAPT
interferon receptor activity: IFNAR1, IFNAR2, IFNGR1, IFNGR2, IL22RA1
  Combining with an interferon and transmitting the signal from one side of the membrane to the other to initiate a change in cell activity. (Gene Ontology, GO_0004904)
L27 domain binding: DLG1, LIN7A, LIN7C
  Interacting selectively and non-covalently with a L27 domain of a protein. L27 is composed of conserved negatively charged amino acids and a conserved aromatic amino acid. L27 domains can assemble proteins involved in signaling and establishment and maintenance of cell polarity into complexes by interacting in a heterodimeric manner. (Gene Ontology, GO_0097016)
fucokinase activity: FCSK
  Catalysis of the reaction: L-fucose + ATP = beta-L-fucose 1-phosphate + ADP + 2 H(+). (Gene Ontology, GO_0050201)
6-phosphogluconolactonase activity: H6PD, PGLS
  Catalysis of the reaction: 6-O-phosphono-D-glucono-1,5-lactone + H(2)O = 6-phospho-D-gluconate + H(+). (Gene Ontology, GO_0017057)
eukaryotic initiation factor eIF2 binding: EIF5, NCK1, PPP1R15A
  Interacting selectively and non-covalently with eukaryotic initiation factor eIF2, a protein complex involved in the initiation of ribosome-mediated translation. (Gene Ontology, GO_0071074)
U4 snRNA binding: DDX39B, GEMIN5, PRPF31, PRPF4, SART3, SNU13
  Interacting selectively and non-covalently with the U4 small nuclear RNA (U4 snRNA). (Gene Ontology, GO_0030621)
IMP dehydrogenase activity: IMPDH1, IMPDH2
  Catalysis of the reaction: inosine 5'-phosphate + NAD+ + H2O = xanthosine 5'-phosphate + NADH + H+. (Gene Ontology, GO_0003938)
